Organism: Sus scrofa
Source: Gene Ontology annotations
Aspect: cellular component
Evidence codes: IEA electronic annotation

Genes annotated directly (4):
- NUMA1 (nuclear mitotic apparatus protein 1): located in, IEA
- CAMSAP2 (calmodulin regulated spectrin associated protein family member 2): colocalizes with, IEA | located in, IEA
- ASPM (assembly factor for spindle microtubules): located in, IEA
- ABRAXAS2 (abraxas 2, BRISC complex subunit): colocalizes with, IEA

GO term: microtubule minus-end
The end of a microtubule that does not preferentially grow (polymerize).
Identifier: GO:0036449
Synonyms: microtubule minus end
Parent terms: is a microtubule end
